# PMC9942321-12916 2023 2766 MOESM1 ESM.xlsx-S5-Supplementary Table 5 Differentially Expressed Genes DEGs Distributed Per SOM Profile Based On Euclidean Distance GRHL3

Organism: Homo sapiens
Source: Enrichr library Rummagene transcription factors
Set type: gene sets mined from supplementary tables of open-access papers
Resource: https://rummagene.com/

Genes (48):
- ABCA2 (ATP binding cassette subfamily A member 2)
- ABCA6 (ATP binding cassette subfamily A member 6)
- ACAA1 (acetyl-CoA acyltransferase 1)
- AGL (amylo-alpha-1,6-glucosidase and 4-alpha-glucanotransferase)
- ANXA8 (annexin A8)
- ANXA8L1 (annexin A8 like 1)
- ARHGAP22 (Rho GTPase activating protein 22)
- ATP5MC1 (ATP synthase membrane subunit c locus 1)
- AURKC (aurora kinase C)
- CACNA2D4 (calcium voltage-gated channel auxiliary subunit alpha2delta 4)
- CREB3L2 (cAMP responsive element binding protein 3 like 2)
- CRTC3 (CREB regulated transcription coactivator 3)
- DNPH1 (2'-deoxynucleoside 5'-phosphate N-hydrolase 1)
- DYSF (dysferlin)
- EIF4E3 (eukaryotic translation initiation factor 4E family member 3)
- EPS8 (EGFR pathway substrate 8, signaling adaptor)
- EPS8L1 (EPS8 signaling adaptor L1)
- FBXL5 (F-box and leucine rich repeat protein 5)
- FILIP1L (filamin A interacting protein 1 like)
- GRIN2A (glutamate ionotropic receptor NMDA type subunit 2A)
- HK3 (hexokinase 3)
- ITGAM (integrin subunit alpha M)
- KCNB1 (potassium voltage-gated channel subfamily B member 1)
- KCTD9 (potassium channel tetramerization domain containing 9)
- KIAA0825 (KIAA0825)
- KLHL6 (kelch like family member 6)
- KREMEN1 (kringle containing transmembrane protein 1)
- LBR (lamin B receptor)
- MKNK1 (MAPK interacting serine/threonine kinase 1)
- MMP13 (matrix metallopeptidase 13)
- MTBP (MDM2 binding protein)
- MTMR4 (myotubularin related protein 4)
- MYO1A (myosin IA)
- NIFK (nucleolar protein interacting with the FHA domain of MKI67)
- PABIR3 (PABIR family member 3)
- PHEX (phosphate regulating endopeptidase X-linked)
- PPP4R2 (protein phosphatase 4 regulatory subunit 2)
- RABL6 (RAB, member RAS oncogene family like 6)
- RAD54L2 (RAD54 like 2)
- RBM38 (RNA binding motif protein 38)
- SLC71A2 (solute carrier family 71 member 2)
- STAT5B (signal transducer and activator of transcription 5B)
- SURF1 (SURF1 cytochrome c oxidase assembly factor)
- TRAF3 (TNF receptor associated factor 3)
- TSPAN14 (tetraspanin 14)
- UBA52 (ubiquitin A-52 residue ribosomal protein fusion product 1)
- WSB2 (WD repeat and SOCS box containing 2)
- ZBTB5 (zinc finger and BTB domain containing 5)

Study: PMC9942321
